intrinsic apoptotic signaling pathway by p53 class mediator
Gallus gallus, Gene Ontology annotations

The series of molecular signals in which an intracellular signal is conveyed to trigger the apoptotic death of a cell. The pathway is induced by the cell cycle regulator phosphoprotein p53, or an equivalent protein, and ends when the execution phase of apoptosis is triggered.

Identifier: GO:0072332
Synonyms: intrinsic apoptotic signaling pathway by signal transduction by p53 class mediator
Parent terms: is a signal transduction by p53 class mediator; is a intrinsic apoptotic signaling pathway
Child terms with annotated genes: intrinsic apoptotic signaling pathway in response to DNA damage by p53 class mediator (13)
Aspect: biological process
Evidence codes: IBA biological aspect of ancestor; IEA electronic annotation; ISS sequence or structural similarity

Genes annotated directly (8):
- CASP6 (caspase 6): involved in, ISS; IEA
- DDX5 (DEAD-box helicase 5): involved in, IEA
- JMY (junction mediating and regulatory protein, p53 cofactor): involved in, IBA
- MYBBP1A (MYB binding protein 1a): involved in, IEA
- POU4F1 (POU class 4 homeobox 1): involved in, IEA
- PPP1R13B (protein phosphatase 1 regulatory subunit 13B): involved in, IBA
- STK11 (serine/threonine kinase 11): involved in, IEA; ISS
- TP53BP2 (tumor protein p53 binding protein 2): involved in, IBA; IEA

Further genes annotated to more specific terms (13):
- SNW1 (SNW domain containing 1)
- DDIT4 (DNA damage inducible transcript 4)
- RPS27L (ribosomal protein S27 like)
- SIRT1 (sirtuin 1)
- CDIP1 (cell death-inducing p53 target 1)
- TMEM109 (transmembrane protein 109)
- TP53 (tumor protein p53)
- HIPK2 (homeodomain interacting protein kinase 2)
- DYRK2 (dual specificity tyrosine phosphorylation regulated kinase 2)
- TP73 (tumor protein p73)
- AEN (apoptosis enhancing nuclease)
- EP300 (E1A binding protein p300)
- USP28 (ubiquitin specific peptidase 28)
